Gene set: forebrain midbrain boundary
Species: Danio rerio
Database: FishEnrichr library Phenotype GeneRIF
Set type: genes linked to the term through PubMed papers that mention both

Genes (20):
- nr2e1 (nuclear receptor subfamily 2, group E, member 1)
- cyp26b1 (cytochrome P450 family 26 subfamily B member 1)
- foxo3a (forkhead box O3A)
- tshz1 (teashirt zinc finger homeobox 1)
- gnrh3 (gonadotropin-releasing hormone 3)
- ptpro (protein tyrosine phosphatase receptor type O)
- gbx2 (gastrulation brain homeobox 2)
- shha (sonic hedgehog signaling molecule a)
- notch1a (notch receptor 1a)
- nr2e3 (nuclear receptor subfamily 2, group E, member 3)
- gli2b (GLI family zinc finger 2b)
- wnt3 (wingless-type MMTV integration site family, member 3)
- gnrh2 (gonadotropin releasing hormone 2)
- gbx1 (gastrulation brain homeobox 1)
- wnt8a (wingless-type MMTV integration site family, member 8a)
- adcyap1a (adenylate cyclase activating polypeptide 1a)
- adcyap1b (adenylate cyclase activating polypeptide 1b)
- lgr6 (leucine rich repeat containing G protein-coupled receptor 6)
- lgr4 (leucine rich repeat containing G protein-coupled receptor 4)
- sfrp1a (secreted frizzled-related protein 1a)
